microRNA set: GAAGCGU
Species: Arabidopsis thaliana
Database: miEAA, miRBase Seed family mature

microRNAs (1):
ath-miR831-5p
